Organism: Mus musculus
Source: miEAA, SM2miR mature

microRNAs (1):
mmu-miR-219a-5p

microRNA set: Dizocilpine
